# hypolipoproteinemia

Organism: Mus musculus
Source: Alliance of Genome Resources disease annotations
Evidence codes: IEA electronic annotation

A lipid metabolism disorder that is characterized by unusually low levels of fats in the blood.

Associated genes (3):
- Abca1 (ATP-binding cassette, sub-family A member 1): implicated via orthology, IEA based on ABCA1 (Hsa)
- Apoa1 (apolipoprotein A-I): implicated via orthology, IEA based on APOA1 (Hsa)
- Il1b (interleukin 1 beta): marker via orthology, IEA based on IL1B (Hsa)

Further genes annotated to more specific terms (10):
- Angptl3 (angiopoietin-like 3)
- Apob (apolipoprotein B)
- Apoc2 (apolipoprotein C2)
- Apoc2l (apolipoprotein C2 like)
- Lcat (lecithin cholesterol acyltransferase)
- Mttp (microsomal triglyceride transfer protein)
- Pcsk9 (proprotein convertase subtilisin/kexin type 9)
- Pitpna (phosphatidylinositol transfer protein, alpha)
- Sar1a (secretion associated Ras related GTPase 1A)
- Sar1b (secretion associated Ras related GTPase 1B)

Identifier: DOID:1387
Synonyms: hypolipoproteinaemia; hypolipoproteinemias; hypoprebetalipoproteinemia
Parent terms: is a lipid metabolism disorder; is a Dyslipidemias
Child terms with annotated genes: abetalipoproteinemia (1); hypobetalipoproteinemia (9); Norum disease (1); Hypoalphalipoproteinemias (3)
